# aplasia of lacrimal and salivary glands

Organism: Rattus norvegicus
Source: Alliance of Genome Resources disease annotations
Evidence codes: IEA electronic annotation

A syndrome characterized by irritable eyes, epiphora, xerostomia, variable aplasia or hypoplasia of the lacrimal, parotid, submandibular, and sublingual glands, and absence of the lacrimal puncta that has material basis in heterozygous mutation in the FGF10 gene on chromosome 5p12.

Associated genes (1):
- Fgf10 (fibroblast growth factor 10): implicated via orthology, IEA based on FGF10 (Hsa)

Identifier: DOID:0111549
Synonyms: ALSG; congenital absence of lacrimal puncta and salivary glands
Parent terms: is a autosomal dominant disease; is a salivary gland disease; is a lacrimal apparatus disease; is a syndrome
